Phenotype: increased white fat cell number
Species: Rattus norvegicus
Database: Rat Genome Database, Mammalian Phenotype annotations
Description: increase in the number of fat cells with light coloration and few mitochondria
Identifier: MP:0009130
Synonyms: increased white adipocyte cell number; increased white lipocyte cell number
Parent terms: is a abnormal white fat cell number

Genes whose perturbation gives this phenotype (1):
- Lepr (leptin receptor): PMID:9843879
